# RNA polymerase II transcription factor binding (GO:0001085)

Organism: Caenorhabditis elegans
Source: WormEnrichr library Coexpression Predicted GO Molecular Function 2018
Set type: genes predicted for the term from their co-expression with genes already linked to it

Genes (153):
aat-3, abl-1, alg-1, alg-2, alr-1, ama-1, ani-1, arid-1, asd-1, atf-2, atf-6, B0198.3, C24A8.6, cam-1, cbp-1, cdc-25.2, ceh-20, ceh-27, ceh-36, ceh-44, cfi-1, cfz-2, chd-3, cht-1, cmtr-1,
cpt-1, csk-1, cst-2, daf-19, daf-3, dep-1, dlg-1, dot-1.1, dpy-27, ebax-1, ebp-1, efn-4, egl-27, egl-46, elt-1, epg-7, eya-1, F14B4.1, F47G4.4, gap-2, gck-4, gex-2, grdn-1, hbl-1, hlh-2,
hmp-1, hmp-2, hsp-3, hst-3.2, inx-3, jmjd-2, jmjd-3.1, kin-32, klp-20, kpc-1, lat-1, ldb-1, let-19, let-413, let-418, let-502, let-526, lex-1, lgl-1, lin-17, lit-1, lrk-1, lsy-12, madd-2, magi-1,
mbk-2, mec-8, mel-11, mep-1, mig-10, mig-15, myrf-2, mys-2, nab-1, nono-1, nrde-3, nsy-1, ogt-1, osg-1, pbrm-1, peli-1, pha-4, phf-10, phkb-1, piki-1, pkn-1, plx-1, pop-1, pqn-80, prp-8,
ptp-3, ptrn-1, R09E10.5, rbr-2, rga-2, rga-9, rgr-1, rho-1, ric-8, rme-6, rpm-1, sam-10, scc-3, sdc-3, sea-2, set-16, set-26, sftb-1, sli-1, sma-9, snrp-200, snx-27, sop-2, sor-1, src-1,
srgp-1, ssl-1, stau-1, sup-26, syd-2, syd-9, syg-2, taf-1, tbc-13, tlf-1, tlk-1, trr-1, ttx-1, ttyh-1, tub-2, unc-5, unc-51, unc-53, unc-71, unc-73, utx-1, vab-1, vab-15, wnk-1, Y92H12BM.1,
zfh-2, zfp-1, ztf-11
